# AAAUUCG

Organism: Mus musculus
Source: miEAA, miRBase Seed family mature

microRNAs (1):
mmu-miR-10a-3p
